Organism: Mus musculus
Source: miEAA, miRWalk GO mature

microRNAs (10):
- mmu-miR-362-5p
- mmu-miR-9-5p
- mmu-miR-7b-5p
- mmu-miR-223-3p
- mmu-miR-301b-3p
- mmu-miR-709
- mmu-miR-324-3p
- mmu-miR-181a-5p
- mmu-miR-136-5p
- mmu-miR-15a-5p

microRNA set: GO0051569 regulation of histone h3 k4 methylation
